# hemoglobin binding

Organism: Gallus gallus
Source: Gene Ontology annotations
Aspect: molecular function
Evidence codes: IEA electronic annotation; ISS sequence or structural similarity

Binding to hemoglobin, an oxygen carrying, conjugated protein containing four heme groups and globin.

Genes annotated directly (2):
- HBB: enables, ISS
- SLC4A1 (solute carrier family 4 member 1): enables, IEA

Identifier: GO:0030492
Synonyms: haemoglobin binding
Parent terms: is a protein binding
